Organism: Homo sapiens
Source: Harmonizome dataset DGIdb Drug Targets 2026
Set type: drug
Association: protein-drug associations by data aggregation and curation
Measurement: association by data aggregation

Genes (11):
MIA, ITGB2, IL15, CTSG, IL7, EPCAM, LPL, FGF2, IL2, HRAS, NRAS

Gene list: LYMPHOKINE-ACTIVATED KILLER CELLS
Link: https://dgidb.org/results?searchType=drug&searchTerms=LYMPHOKINE-ACTIVATED KILLER CELLS
